Organism: Saccharomyces cerevisiae
Source: TFLink, small- and large-scale evidence

Targets (5):
- ERG26 (sterol-4-alpha-carboxylate 3-dehydrogenase (decarboxylating))
- GAL2 (galactose permease GAL2)
- MET14 (adenylyl-sulfate kinase)
- NUP60 (FG-nucleoporin NUP60)
- TFC3 (transcription factor TFIIIC subunit TFC3)

Transcription factor: SGO1 (Sgo1p)
